Organism: Homo sapiens
Source: Enrichr library Rare Diseases AutoRIF Gene Lists
Set type: genes associated with a disease
Resource: https://amp.pharm.mssm.edu/geneshot/

Genes (48):
VIP GARS1 AFP C5 MKI67 CCS NSF CEACAM5 ARSA PRKN GFAP NEK1 ADA IDE MARCO AQP1 TFF2 RHO CHAT CA2 CFP NPHP3 VHL PKD2 DYNC2H1
C6 SHH MECP2 AGA EVC CAST STAM CAPN3 APP GAST SMARCB1 WDR35 PKD1 CD34 L1CAM TFF3 EVC2 FOXG1 TFF1 POLE KY GSTP1 IFT80

Gene set: Choroid plexus cyst
